IL3 (Homo sapiens): relations recorded in curated interaction databases

IL3 interacts with ATF2 (BIND) [PMID 15546613]; BCR (BioGRID) [PMID 9209414]; CDC6 (BIND) [PMID 16109380]; CSF2RB (IntAct/DIP/BioGRID/HPRD) [PMID 7957082, 8649415, 9278420, 18692472, 29374162]; CSNK2A1 (BIND) [PMID 15893730]; CSNK2B (BIND) [PMID 15893730]; CTDP1 (BIND) [PMID 15893730]; DR1 (BIND) [PMID 15893730]; DRAP1 (BIND) [PMID 15893730]; E2F1 (BIND) [PMID 15706352]; E2F2 (BIND) [PMID 15706352]; E2F3 (BIND) [PMID 15706352]; E2F4 (BIND) [PMID 11799067, 15525513, 15706352, 15782160]; EBF1 (IntAct) [PMID 33179750]; EBF3 (IntAct) [PMID 33179750]; ERCC3 (BIND) [PMID 15893730]; FOXM1 (BIND) [PMID 15654331]; GLIS2 (IntAct) [PMID 33179750]; GTF2F1 (BIND) [PMID 15893730]; HRAS (HPRD) [PMID 10677502]; IL3RA (IntAct/DIP/BioGRID/HPRD) [PMID 7957082, 8649415, 9278420, 29374162]; JUN (BIND) [PMID 15546613]; KDM5A (BIND) [PMID 15949438]; MCM5 (BIND) [PMID 16109380]; MED23 (BIND) [PMID 15893730].
IL3 interacts with MSC (IntAct) [PMID 33179750]; MYC (BIND) [PMID 15944709]; NFIL3 (IntAct) [PMID 7565758]; NR2F2 (IntAct) [PMID 33179750]; NR2F6 (IntAct) [PMID 33179750]; ORC1 (BIND) [PMID 16109380]; ORC2 (BIND) [PMID 16109380]; ORC4 (BIND) [PMID 16109380]; PAX5 (IntAct) [PMID 33179750]; PAX8 (IntAct) [PMID 33179750]; PAX9 (IntAct) [PMID 33179750]; PIK3CA (HPRD) [PMID 9113989]; PIK3CD (HPRD) [PMID 9113989]; PLAGL1 (IntAct) [PMID 33179750]; PLAGL2 (IntAct) [PMID 33179750]; POLR2A (BIND) [PMID 15899964]; POLR2D (BIND) [PMID 15893730]; RB1 (BIND) [PMID 15949438]; RBL2 (BIND) [PMID 15525513, 15949438]; RFX4 (IntAct) [PMID 33179750]; RHOBTB1 (BIND) [PMID 15949438]; S100P (BioGRID) [PMID 36233301]; SATB2 (IntAct) [PMID 33179750]; SMAD4 (IntAct) [PMID 33179750]; STAT5A (BIND) [PMID 15735688].
IL3 interacts with SUB1 (BIND) [PMID 15893730]; TAF1 (BIND) [PMID 15899964]; TBP (BIND) [PMID 15893730]; TCF12 (IntAct) [PMID 33179750]; TCF21 (IntAct) [PMID 33179750]; TCF4 (IntAct) [PMID 33179750]; TFAP2A (IntAct) [PMID 33179750]; TFAP2B (IntAct) [PMID 33179750]; TFAP2E (IntAct) [PMID 33179750]; ZIC1 (IntAct) [PMID 33179750]; ZIC3 (IntAct) [PMID 33179750]; ZNF549 (IntAct) [PMID 33179750]; ZNF711 (IntAct) [PMID 33179750].